Set: BFTC-909
Species: Homo sapiens
Database: Harmonizome dataset Klijn et al., Nat. Biotechnol., 2015 Cell Line Gene Expression Profiles
Description: disease: carcinoma, transitional cell (Cell Line Ontology, CLO_0001949)
Set type: cell line
Association: gene-cell line associations by differential expression of gene across cell lines
Measurement: gene expression by RNA-seq

High expression (589):
MIR4641, ADCY10P1, NFYA, FOXP4, ATAD3A, AURKAIP1, CDK11B, MIB2, ATAD3B, MRPL20, ARMH3, FRS3, BYSL, INTS11, CPTP, TOMM6, C1orf159, SSU72, TLL2, DVL1, TM4SF19-DYNLT2B, UBE2J2, LRP12, TM4SF19, PLGRKT,
ZNG1A, LOC148413, ERMP1, WNT2B, CDK11A, LMNB2, USP49, CCNL2, TAF8, PUM3, PUSL1, WASHC2C, CFAP58, FHAD1, B3GALT6, OARD1, CCND3, MAP3K14, HAUS6, NOC2L, LOC401010, PRKAG2, ATAD3C, MED20, SDF4,
GNB1, POTEI, ATE1OSP, RCN3, SPON2, FAT2, NID2, ATPSCKMT, POTEJ, MAP3K14-AS1, UHRF2, CD274, MIR3610, RIC1, AMZ1, HHIPL2, L3HYPDH, HOMER2, AKR1B1, PCDHGA10, HM13, PGAM1, LHB, TFEB, COL6A1,
VPS13B, TPGS1, KLHL17, CTHRC1, LOC100268168, DNAPTP3, HK1, MAP4, MED16, HRH1, SNX16, RCL1, COL6A2, BRD10, PRICKLE4, DNAJB12, HEXIM1, HHAT, SNAPC1, KLC3, AGPAT4, MRPS10, ACAP3, GEM, GLIPR1,
C1QL1, LRRC8E, TLN2, SMARCA2, POLR2E, MARCHF3, ERCC2, LTBP4, PCDHGA9, LINC01128, STOML1, TMEM51, GLIPR2, WASHC2A, PITPNM3, CCDC183-AS1, RANBP6, NOSIP, UBTD1, STK11, ZDHHC16, RNF216, PCDHGB6, SCG5, ANO10,
RASL10B, PCDHGC5, PCDHGC3, C19orf25, SBNO2, CIBAR1, GLIS3, LINC00115, PCDHGC4, ADAT3, JAK2, PCDHGA2, ST7L, PCDHGA8, PCDHGA5, PTCHD3P1, PAX8, L1CAM, PCDHGA3, PCDHGA1, PCDHGA6, PCDHGA4, SLC25A32, PCDHGB3, PCDHGB1,
SLC12A8, PCDHGA12, PCDHGB7, CHCHD3, PCGF6, PCDHGB2, TAF2, PCDHGB4, TMEM240, SHKBP1, LOC100130172, TBC1D2, PCDHGA7, REXO1, MBD3, PCDHGA11, UBAP2, COL27A1, COPRS, SPHK1, SHANK3, RPL26L1, WNT5B, TBCC, PRICKLE2,
TUBA1C, PCDHGB5, RAD54B, FAM174C, BEND7, RPSAP9, CNN1, RAPGEF3, EPS15L1, MTBP, LOC145694, RSU1, TRAF2, ZMIZ2, MIR1909, DCAF13P3, TICAM2, ERFE, COLGALT1, UPP1, ACTA2, KANK1, SNAI1, SLC35G1, UAP1L1,
PLIN2, CCDC80, SLC22A1, NUTM2A-AS1, CIDECP1, KIF23, DPP9-AS1, AP5Z1, GXYLT2, LOC100130331, WDR4, HECW2, LOC100288123, SPTBN5, CLTA, PBX3, ABI3BP, GNB3, NT5DC2, RASIP1, FLJ38717, DPM2, BICRAL, C10orf55, EXT1,
TEX28, SLX9, SF3A2, TIMM13, NSMAF, RRAGA, CCSER2, ZNF114, MASTL, LINC02901, SH2D5, CDKN1C, NADK, CEP55, COL7A1, FTH1, DPP9, TMEM259, STRIP2, C2CD2, MXD3, TRDMT1, NPR1, MSANTD3, DRC1,
ZYX, LRIG1, LMF2, GPR176, NCAPG2, CFAP184, GPX4, MIR4745, ABCB8, MELK, FAHD2A, PPIF, TMEM44, RNF126, LHFPL2, NRP2, BAP1, PLK1, OAZ1, MMP14, CIMIP7, FAM87B, KIF24, DUSP3, GPX1,
SMG9, RRP12, PLEKHO1, TCHP, DERL1, LOC100133331, BPNT2, GMPPB, PTPN9, ACTR1A, IL27RA, HEBP1, GASK1B, CIZ1, GRB10, ANXA2P2, KLF16, NCLN, STAB1, CDC42EP1, CDC37L1, CCDC183, PLAU, YKT6, FAM156A,
MRPS24, CGNL1, ATP6V1C1, SHQ1, ENG, SMPD4, SMAD9, RGS20, DHX37, TRIP6, RRS1, TMEM38B, LOC642361, UBR2, P4HA2, AOX1, COL9A2, LMAN2L, MUM1, PAPLN, MIR4749, MIR1227, DTYMK, URGCP-MRPS24, MATCAP2,
SAMD11, AFAP1L1, NDST1, NBN, AMIGO3, SLC38A12, AP2M1, ICOSLG, CDCA3, CCDC134, BST1, CCDC22, LOC654342, NIPA2, RPEL1, MAPKAP1, CATSPERQ, EIF5A2, URM1, ADPGK-AS1, ARHGAP1, LOC644936, CD14, KIF13A, SEC13,
FASTK, MIR23AHG, ANKRD52, DAZAP1, DPP8, NME6, ATP2B1-AS1, RPP14, RHEB, ALCAM, TRIM16L, RAD21-AS1, HPD, LOC100133286, ULBP3, TMEM220, PXK, ANLN, LOC439994, UQCC5, LOC407835, SCRN1, THOP1, IGDCC4, KIF20A,
PITRM1-AS1, B3GLCT, CSF1R, SSC5D, PPP1R3F, ASPH, CA12, ZNRF2P1, AMPD2, GPX8, ZNF335, LRRC59, POLR2J3, DRC9, CACTIN-AS1, HIPK2, MICALL1, AURKB, TPCN1, SCAMP4, ATP2B1, CENPM, ARTN, FLJ42351, LOC100507033,
PHETA2, TSC22D1-AS1, QPRT, PLXDC1, SMAD7, PAPSS2, GMPPA, DOCK10, SDHAP2, FRMD4A, SHCBP1, COL1A1, P3H3, ACTR3, CREB5, TMEM115, SHOX2, CRSP8P, CACTIN, CTSW, PGF, NEDD4, ARMC1, KIF20B, OGDH,
LOC100506990, PRELID1, EFR3A, SNX12, ASF1B, ITPRIP, FGF18, GTF2H2, HJURP, MICAL2, LTC4S, RNA28S5, FLNC, CYP1B1, FSTL3, MIR3661, CTSL, EMP3, DYNLL1, COL5A3, GSDME, NAT9, LCTL, DNAH17, FZR1,
PTGES, LOC100506314, STAM2, CHST3, PLCB4, COPS5, APBA3, ARRDC3-AS1, TMPRSS5, TCF7, GALNT10, ELK3, TPST2, B4GALT7, PTBP1, BOC, GTF2H2C_2, SLC31A2, MIR3153, FKBP14, GTSE1, CALU, DNAJC9, LOC100506870, TPM2,
ARHGEF40, SPACA6, XKR8, LOC399491, AKT1S1, SIN3B, PTDSS1, PPP1R13L, COPZ2, CNTLN, RAB23, PTGR1, VEPH1, ABHD17A, CFAP20DC, EFEMP2, NXN, COMMD4, KIF7, SKIC8, NCAPH, FNIP1, SEC16B, MKI67, PITRM1,
SLC2A6, TSPAN10, LOC124685, WWP1, LETM2, METRNL, CBR1, TUBA8, SLC48A1, VANGL1, GMEB2, PGD, SLC36A1, DPCD, EOGT, SLC25A28, SAP30L-AS1, SLC38A6, HSPA1L, PPIP5K2, KDELR2, RHOA, CSTB, TGFB1I1, FLJ37201,
ATP6V0E1, ZNF706, RIPOR1, PML, SNX3, SLC26A4, COL16A1, LOC100286925, PLK2, TRAIP, ATG7, TVP23C, CNN2, PHACTR4, SKA3, PRC1, SOWAHD, RGS3, GPRIN1, VTI1A, MAMDC4, MDFIC, MSANTD3-TMEFF1, KAZN, TPM4,
PLBD2, IKBKG, PKD2L2, DNAJB6, FGD1, RUSC2, HROB, HMOX1, SATB2, THAP10, HMGXB3, AP3D1, ZWILCH, CAVIN4, CENPI, FLCN, DAPK3, PLB1, BCAP29, LOC645405, PPP1R12C, NDOR1, GPR157, TACR2, TBC1D31,
PILRA, MIR1915HG, CCDC7, HSP90AA4P, ALDH1B1, AMDHD2, LOX, WFIKKN1, CACNA1C, REXO4, SRM, SNX31, CKAP4, CFAP45

Low expression (803):
AMZ2P1, FANCF, TYW1B, KLHL26, POLB, VPS16, FAHD2CP, ZFYVE28, ACAA2, UBXN2B, LDB3, TRPT1, RNF141, ESCO1, LOC100506679, TRAF3IP3, DHX36, PKN1, RDM1, LINC00667, C1orf74, CHMP1B, GPD1, SYNGR3, SRSF8,
MLXIPL, PRSS54, ZNF273, PSME4, LOC100289098, CLUHP3, TKFC, SPAST, SEPSECS, STAMBP, ZNF33A, AFMID, ZNF525, PTPMT1, CAT, DNAJC28, RNF41, TMEM41B, CHRNB2, RSBN1L, LRRC56, COPG2, SEPTIN3, AFTPH, ZNF761,
FZD3, BTBD8, PGPEP1, PTP4A3, PPP3R1, TNRC6C, TIGD3, SLC25A36, ZNF561, ZNF138, PRSS27, CELF3, KDM2B, ATXN7L3B, TPD52, LOC100134091, NPL, ADAMTS4, ARAP2, PBX2, THEM6, JMY, SRCIN1, LINC02210, BRSK1,
ZNF195, ZBED5, TMEM135, SLC16A8, ZNF92, TPM3P9, CACFD1, SIAH1, FHIT, FBXO44, PLPPR2, CFAP263, ZNF397, TAF7, LOC143666, CGREF1, PEX1, GOLGA1, ARMC8, MESP1, LOC644794, DENND6A, IKZF2, MADD, AGPAT3,
EAPP, EXOC6, ABCC11, SLC45A4, YTHDC1, MGAT4A, ZNF554, RHPN1-AS1, N4BP1, SLC37A4, SMARCAD1, TCP11L2, BRSK2, LIN7C, TARS2, ZNF107, PARD6B, TMEM38A, LOC284023, BMP8B, ZBED3-AS1, DHX40, PUM2, ZNF227, FBXO16,
ATP6AP1L, PARD6A, ZNF385A, ZNF680, HEATR5B, EPOP, ALKBH2, EIF2A, GRIK5, LOC100130428, INO80B-WBP1, ZNF766, SIRT4, MDH2, AMZ2, ANKRD49, NAXE, CHMP2B, NPAS1, FRG1BP, BIRC6, PDE4C, DBP, C22orf46P, SLC30A9,
B4GALNT4, PLCH2, RNF103, CPT2, ICA1, IPO5P1, WBP1, TMC8, KHNYN, CELA2B, SLC46A1, MORN3, RETREG3, SLC6A16, SDHAP3, ZNF396, TMEM128, KHK, SOS1, LOC100506730, SARM1, KRABD5, CCNG2, SLC25A27, ZYG11B,
TMEM123, RMI2, ALDH6A1, ERV3-1, HID1, SCIMP, VMA22, DPY30, ZNF664, TSTD1, MIF4GD, AASDHPPT, LOC100288842, CNBD2, NSUN5, TTLL13, C2orf68, CA11, SYNGR2, BUD23, ZNF322, EPS8L1, PAFAH1B2, GPBP1L1, PPP1R21,
RALGDS, ZNF638, LOC100507577, CREB3L4, LOC100507291, PPM1B, TMEM59L, AASDH, LOC728024, MFSD6, BKGD, ARID3C, SDR39U1, ATRAID, HMGA1P8, CCS, USP34, ABCA2, STX6, LTAP1, VWA5A, MOAP1, ZNF571-AS1, JUP, NR1H3,
SC5D, U2SURP, RAB26, KCNE2, GLIDR, XRN1, MIR4793, APRT, LMF1, KLHL28, SLC25A40, ZNF721, RHPN1, VPS11, TBC1D8, ZNF776, SAYSD1, BCDIN3D, ZNF33B, DDX6, ARF2P, DYNC2LI1, SH3BP1, KLHDC9, KLHL10,
ATMIN, AMOT, PPIG, NKAPD1, H1-10, RNF19B, RNMT, LINC00174, SUCO, MED17, BIK, PODXL2, TBX10, ZNF391, VN1R1, TASOR, BLOC1S5, TPSG1, ZNF232, GAD1, SHISAL2B, ZNF813, RAB5B, BLTP3A, ZNF146,
AGO1, CRHR1, NT5C1B-RDH14, ZNF480, METTL5, ZFP90, CNNM3-DT, NAALAD2, ZNF567, ATP6V0E2, LOC100507395, ZNF815P, RDH14, RBAKDN, MTUS1, UBE2K, GCA, CNOT6L, RNF10, LINC00482, RSPH1, AP1G2, APTR, TIA1, B3GNT7,
TRIM33, ZNF805, TP53TG1, SRBD1, SOX4, ZNF419, PDIK1L, ATP13A2, ZNF260, MYO5B, ZSCAN32, ZNF24, MDM2, ALG1L2, IQANK1, CFAP68, LMNTD2, NT5M, HDHD5, FAM76B, LOC100652768, LOC692247, CCNDBP1, TSGA13, FIP1L1,
MOB3B, USF3, EFNA3, LINC00663, LOC649330, HMCES, NKD2, ZNF562, LOC100128288, TOB1-AS1, INPP5F, PPP4R3B, TNKS2-DT, PCMTD2, TMC6, SESN3, TPI1P2, MACROD1, HNRNPCL1, SOS1-IT1, NFATC4, OCEL1, ANKRD17, ZBED3, FCHO1,
PIK3C2A, CLK2, LLGL2, XKR9, NME9, CCDC25, MED28, GDPD1, ZSCAN30, SF3B6, UBE4A, AIF1L, BRMS1L, PDE5A, RPRD2, LMTK1, LTA4H, KLHL27, KBTBD4, DBF4, LARGE2, INSIG2, HNRNPLL, FANCL, MARK2,
MAST3, H2BC21, CNNM4, ZFPM1, RMND5A, ZNF7, C2orf81, FBXO11, NOS1AP, EXOC3-AS1, TET3, NPIPB5, ROCK1P1, CALM2, PAPOLG, ZNF91, ANAPC13, FAM8A1, TNK2, LOC100134368, KMT5C, ZNF117, DNAJC6, MYOM1, PLEKHA7,
PTRH2, DLL4, CADM4, TSG101, BPTF, GMCL1, CASP9, FGD4, ADAM8, SLC12A6, TBC1D30, NUDT22, ZFP14, SPTY2D1, RND1, VAMP8, REPS2, RC3H1, SELENOI, PAIP2B, ZNF226, MDH1, DNAJC27-AS1, PICK1, POLI,
DMTF1, TXNRD3, PHLDB3, BCR, LPCAT1, MAML3, GPC2, RTN4R, RAB11FIP4, MTA3, RGS9BP, HLA-DMB, MTMR4, ABHD11, SOCS2, KRABD2, LOC148709, DLAT, TTC19, H4C16, SPTSSA, TMEM62, ZNF543, LOC100289361, RPS25,
TNNC1, ZNF181, TNFRSF21, NCOA7, NUP210, KLHDC2, RESF1, EIPR1, CCNB3, BAZ1B, COQ8B, GK5, OCIAD1, MKS1, ZNF460, IL23A, TAF1A-AS1, RNF208, CPLANE2, ASRGL1, ZBTB44, RHBDD2, ZNF713, ZNF266, MIB1,
ANKRA2, FBXL16, BTG1, NPDC1, CNOT11, GID8, TAPT1, NME3, LOC642236, LOC338667, ZCRB1, ZNF468, SNX27, HESX1, SRSF11, GPR146, ZSWIM5, ADSS1, IVNS1ABP, DCAF4L1, SSPOP, ZNF558, ZNF30, DDB1, C1orf226,
CDIP1, DGUOK, LOC100506207, FIBP, MRFAP1L1, WDTC1, TFR2, ACAD8, ETAA1, PTP4A1, ASPRV1, LOC100129484, NOXA1, PM20D2, GLUL, SIKE1, RNF7, PIP4K2C, TUT1, LINC01530, UBE2Q1, SLC27A3, CELSR3, MTHFR, SLMAP,
WDR26, ZNF765, PDCD6, FAM162A, ABLIM1, ACTR6, ANAPC10, N4BP2L1, LRIF1, SPPL3, DICER1, APBB1, GTF2B, SMIM19, ZNF416, H2BC18, ENSA, TBC1D14, TM7SF2, PYGO2, C2orf15, MMP15, NRARP, ADNP, CEP295,
ZNF235, ZNF681, TMEM33, LOC100506114, VPS72, RETSAT, LOC90784, ST3GAL5, CUL5, RINL, NDUFS2, PRKCZ, NFYC, ZBED5-AS1, YPEL2, RNF214, STAG3, CRCP, DBR1, VPS26B, FCGBP, HMBS, ZNF816, ZXDC, ZNF571,
PFDN4, TTLL1, NPR2, CCT6A3P, RMND5B, PHF3, ZNF354A, ZNF610, FAHD2B, AARS1, CLTC, HSD17B12, ZNF136, ZNF121, SNORA71E, TRAF4, PUS3, ABCA3, KIF3A, UBE3A, PCED1A, LGALSL, TMEM170A, ZNF812P, EIF4H,
ATP5MG, MPHOSPH10, ADI1, DICER1-AS1, ARFGAP2, OSBP2, PARN, ZNF510, CDH26, CATSPERG, ZNF160, RPRD1A, PIK3C2B, ZNF616, SPRY1, COX7C, PRXL2A, TM2D1, C11orf71, ZFHX2, COL4A4, ZNF467, AGL, ATP2A3, RAB25,
PCGF3, BCL2L11, FBXL20, WNK2, ALG10B, TFAP2A, PCSK6, MIR3682, G3BP2, BRD2, EPN2, NKD1, MAOA, EI24, PLS1, MCL1, PFDN5, CWF19L2, RND2, SLC9A3-OT1, LOC100129931, TCF20, MRPL42, OSBP, ZNF174,
UBE2D4, PDP2, ZNF248, HELZ, LOC100129924, SCD5, RAB36, AUTS2, WDR54, CHD7, INSR, ZNF845, GTF2IRD2P1, BLOC1S1, ZDHHC23, SIRT3, BCDIN3D-AS1, ZNF230, ZNF233, C3orf38, LCA5L, IMMT, ITM2C, PIGF, SEH1L,
ZNF792, C11orf58, MDM4, TYW1, SUMO1, SRP54, SYNE4, SINHCAF, ZNF548, PIERCE2, SPG11, IL12RB2, MAP3K1, TRMT10C, PGAP2, ZNF566, ZNF436, PPIE, ZNF816-ZNF321P, ZNF431, MRPL1, PGCKA1, SLC39A9, ZDHHC13, ARL14EP,
TSPAN18, C1orf54, LOC100293044, LOC728730, SIPA1, PLXNB1, MXD1, MISFA, DCAF17, FNTA, ZNF432, VAPA, ZNF37A, HP11026, IKZF4, RALGPS1, STAG3L3, ZNF644, FUCA1, ADAR, MGC15705, RPL37, SRD5A3, FUT2BP, DNMT3A,
NYNRIN, JAK3, TRAPPC6B, TMEM53, LOC728323, KAT6A, FAM117B, GRAMD1C, EPHA10, MCTS2, PSEN2, ZNF264, MIR4720, RNF32, BBS2, FAM222B, MRPS22, TENT5C, PCSK4, YTHDF2, USO1, PSMA1, LOC100507258, TLE6, COMMD2,
ZBTB35, ATP6V1B1, MARCHF9, TMEM59, LOC653712, SORL1, GCFC2, AMIGO1, USP14, ARID4B, EFNA2, TLE2, ACTMAP, FLRT1, CCT6A2P, C18orf32, DCAF5, ZXDB, C10orf95, GREB1L, POLR2G, ZNF799, AMBRA1, PPCS, FLOT2,
TLE5, LOC100508408, CPSF3, C6orf62, ZNF28, RIMOC1, BICDL3P, ZNF808, DENND10P1, DLG2, BTG2, PTPRA, ZNF678, GCH1, RBM8A, TRIAP1, PDHX, TRIM21, ZNF652, NOA1, ZNF321P, ZNF14, ROGDI, RNF125, GDPGP1,
LOC100287042, DUSP2, MPZL3
